Organism: Danio rerio
Source: ZFIN single-gene phenotypes, by affected structure or process
Aspect: zebrafish anatomy

Genes whose perturbation gives this phenotype (55):
- pdx1: (decreased amount) m1018Tg; nl1Tg + MO1-pdx1 ZDB-PUB-111114-14; (decreased amount) jh1Tg; jh2Tg + MO1-pdx1 ZDB-PUB-160311-1; (decreased amount) WT + MO1-pdx1 ZDB-PUB-111114-14; 4 more
- glis3 (GLIS family zinc finger 3): (decreased amount) jh1Tg; jh2Tg + MO1-glis3 ZDB-PUB-160311-1; (decreased area) jh1Tg; jh2Tg + MO1-glis3 ZDB-PUB-160311-1
- notch2 (notch receptor 2): (decreased amount) jh1Tg; jh2Tg + MO1-notch2 ZDB-PUB-160311-1; (decreased area) jh1Tg; jh2Tg + MO1-notch2 ZDB-PUB-160311-1
- crb2b: (decreased amount) jh1Tg + MO2-crb2b ZDB-PUB-210207-6
- prss59.1 (serine protease 59, tandem duplicate 1): (decreased amount) WT + MO1-prss59.1 ZDB-PUB-210616-19
- zranb3 (zinc finger, RAN-binding domain containing 3): (decreased amount) jh2Tg + MO3-zranb3 ZDB-PUB-190724-12; (decreased amount) zranb3<zf3229/zf3229>; jh2Tg ZDB-PUB-190724-12; (decreased amount) zranb3<zf3230/zf3230>; jh2Tg ZDB-PUB-190724-12
- gckr (glucokinase regulator): (decreased amount) jh1Tg; jh2Tg + MO1-gckr ZDB-PUB-160311-1; (decreased area) jh1Tg; jh2Tg + MO1-gckr ZDB-PUB-160311-1
- kcnj11 (potassium inwardly rectifying channel subfamily J member 11): (decreased amount) jh1Tg; jh2Tg + CRISPR1-kcnj11 ZDB-PUB-160311-1; (decreased area) jh1Tg; jh2Tg + CRISPR1-kcnj11 ZDB-PUB-160311-1; (decreased amount) jh1Tg; jh2Tg + MO1-kcnj11 ZDB-PUB-160311-1; 1 more
- nog2 (noggin 2): (decreased amount) nog2<iis3/iis3> ZDB-PUB-200710-12; (decreased amount) nog2<iis1/iis1>; nog2<iis2/iis2> ZDB-PUB-200710-12
- ltv1 (LTV1 ribosome biogenesis factor): (decreased distribution) ltv1<swu54/swu54> (TU) ZDB-PUB-211026-10
- camk1da (calcium/calmodulin dependent protein kinase IDa): (decreased area) jh1Tg; jh2Tg + CRISPR1-camk1da ZDB-PUB-160311-1; (decreased amount) jh1Tg; jh2Tg + CRISPR1-camk1da ZDB-PUB-160311-1; (decreased area) jh1Tg; jh2Tg + MO2-camk1da ZDB-PUB-160311-1
- fitm2 (fat storage inducing transmembrane protein 2): (decreased area) jh1Tg; jh2Tg + MO3-fitm2 ZDB-PUB-160311-1; (decreased amount) jh1Tg; jh2Tg + MO3-fitm2 ZDB-PUB-160311-1
- bbs1 (Bardet-Biedl syndrome 1): (increased amount) jh2Tg + MO1-bbs1 ZDB-PUB-151024-3; (increased amount) WT + MO1-bbs1 ZDB-PUB-210616-19; (increased area) jh2Tg + MO1-bbs1 ZDB-PUB-151024-3
- hnf4a (hepatocyte nuclear factor 4, alpha): (decreased area) jh1Tg; jh2Tg + MO1-hnf4a ZDB-PUB-160311-1; (decreased amount) jh1Tg; jh2Tg + MO1-hnf4a ZDB-PUB-160311-1
- socs4 (suppressor of cytokine signaling 4): (spatial pattern) WT + MO2-socs4 ZDB-PUB-220226-8
- nr4a1 (nuclear receptor subfamily 4, group A, member 1): (decreased amount) nr4a1<xmu201/xmu201>; vu513Tg ZDB-PUB-220514-5
- wfs1b (Wolfram syndrome 1b (wolframin)): (decreased amount) jh1Tg; jh2Tg + MO1-wfs1b ZDB-PUB-160311-1; (decreased distribution) jh1Tg; jh2Tg + MO1-wfs1b ZDB-PUB-160311-1; (decreased area) jh1Tg; jh2Tg + MO1-wfs1b ZDB-PUB-160311-1; 2 more
- cacna1c (calcium voltage-gated channel subunit alpha1 C): (increased amount) cacna1c<m458/m458>; ml110Tg ZDB-PUB-181207-28
- hnf1a (HNF1 homeobox a): (decreased amount) jh1Tg; jh2Tg + CRISPR1-hnf1a ZDB-PUB-160311-1; (decreased area) jh1Tg; jh2Tg + MO1-hnf1a ZDB-PUB-160311-1; (decreased amount) jh1Tg; jh2Tg + MO1-hnf1a ZDB-PUB-160311-1; 1 more
- hnf1ba (HNF1 homeobox Ba): (decreased amount) hnf1ba<hi2169Tg/hi2169Tg> ZDB-PUB-070122-35; (decreased amount) jh1Tg; jh2Tg + MO4-hnf1ba ZDB-PUB-160311-1; (decreased amount) hnf1ba<s430/s430>; jh1Tg ZDB-PUB-130708-26; 2 more
- ildr2b (immunoglobulin like domain containing receptor 2b): (mislocalised) s854Tg/s854Tg + MO1-ildr2 ZDB-PUB-080801-21
- pepd (peptidase D): (decreased amount) jh1Tg; jh2Tg + MO1-pepd ZDB-PUB-160311-1; (decreased area) jh1Tg; jh2Tg + MO1-pepd ZDB-PUB-160311-1; (decreased distribution) jh1Tg; jh2Tg + MO1-pepd ZDB-PUB-160311-1
- acvr1l (activin A receptor, type 1 like): (decreased amount) AB + MO3-acvr1l ZDB-PUB-070122-35
- ins (preproinsulin): (increased distribution) jh1Tg; jh2Tg + MO2-ins ZDB-PUB-160311-1; (increased area) jh1Tg; jh2Tg + MO2-ins ZDB-PUB-160311-1; (increased amount) jh1Tg; jh2Tg + MO2-ins ZDB-PUB-160311-1
- bhmt (betaine--homocysteine S-methyltransferase): (increased amount) zf5Tg + MO1-bhmt ZDB-PUB-111013-4
- ide (insulin degrading enzyme): (decreased amount) jh1Tg; jh2Tg + MO1-ide ZDB-PUB-160311-1; (decreased area) jh1Tg; jh2Tg + MO1-ide ZDB-PUB-160311-1
- cdkal1 (CDKAL1 threonylcarbamoyladenosine tRNA methylthiotransferase): (decreased area) jh1Tg; jh2Tg + MO1-cdkal1 ZDB-PUB-160311-1; (decreased amount) jh1Tg; jh2Tg + MO1-cdkal1 ZDB-PUB-160311-1
- abcc8 (ATP binding cassette subfamily C member 8): (cellular response to glucose stimulus decreased process quality) abcc8<sa15863/sa15863>; stl441Tg (AB) ZDB-PUB-221203-4; (ATP-activated inward rectifier potassium channel activity arrested) abcc8<sa15863/sa15863>; sc1Tg (AB) ZDB-PUB-221203-4; (calcium cation increased amount) abcc8<sa15863/sa15863>; stl441Tg (AB) ZDB-PUB-221203-4
- thada (THADA armadillo repeat containing): (decreased area) jh1Tg; jh2Tg + MO1-thada ZDB-PUB-160311-1; (decreased amount) jh1Tg; jh2Tg + MO1-thada ZDB-PUB-160311-1
- pparg (peroxisome proliferator-activated receptor gamma): (increased area) jh1Tg; jh2Tg + MO2-pparg ZDB-PUB-160311-1; (increased distribution) jh1Tg; jh2Tg + MO2-pparg ZDB-PUB-160311-1; (increased amount) jh1Tg; jh2Tg + MO2-pparg ZDB-PUB-160311-1
- hhex (hematopoietically expressed homeobox): (increased amount) hhex<s721/s721>; gz19Tg ZDB-PUB-191108-32
- tm4sf4 (transmembrane 4 L six family member 4): (increased amount) WT + MO2-tm4sf4 ZDB-PUB-110719-2
- wnt2 (wingless-type MMTV integration site family member 2): (mislocalised) s854Tg + MO3-wnt2 ZDB-PUB-110721-9
- septin15 (septin 15): (cell population proliferation decreased occurrence) WT + MO1-septin15 ZDB-PUB-160427-3
- pax6b (paired box 6b): (decreased amount) AB + MO5-pax6b ZDB-PUB-100302-2; (absent) pax6b<sa86/sa86> ZDB-PUB-200902-4; (decreased amount) pax6b<sa86/sa86> ZDB-PUB-100302-2; 5 more
- slc30a8 (solute carrier family 30 member 8): (decreased amount) jh1Tg; jh2Tg + MO1-slc30a8 ZDB-PUB-160311-1; (decreased area) jh1Tg; jh2Tg + MO1-slc30a8 ZDB-PUB-160311-1
- lama1 (laminin subunit alpha 1): (decreased amount) jh1Tg + MO2-lama1 ZDB-PUB-210207-6
- dachb (dachshund b): (decreased amount) AB + MO2-dachb + MO4-tp53 ZDB-PUB-210116-9
- tcf7l2 (transcription factor 7 like 2): (decreased amount) tcf7l2<zf55/+>; m1018Tg ZDB-PUB-170831-5
- c2cd4a (C2 calcium dependent domain containing 4A): (decreased area) jh1Tg; jh2Tg + MO1-c2cd4a ZDB-PUB-160311-1; (decreased amount) jh1Tg; jh2Tg + MO1-c2cd4a ZDB-PUB-160311-1
- pax4 (paired box 4): (decreased amount) jh1Tg; jh2Tg + MO3-pax4 ZDB-PUB-160311-1; (decreased area) jh1Tg; jh2Tg + MO3-pax4 ZDB-PUB-160311-1
- ankrd55 (ankyrin repeat domain 55): (decreased amount) jh1Tg; jh2Tg + MO1-ankrd55 ZDB-PUB-160311-1; (decreased area) jh1Tg; jh2Tg + MO1-ankrd55 ZDB-PUB-160311-1
- lsr (lipolysis stimulated lipoprotein receptor): (mislocalised) s854Tg/s854Tg + MO1-lsr ZDB-PUB-080801-21
- ctrb.1 (chymotrypsinogen B, tandem duplicate 1): (decreased amount) WT + MO1-ctrb.1 ZDB-PUB-210616-19
- zfand3 (zinc finger, AN1-type domain 3): (decreased amount) jh1Tg; jh2Tg + MO1-zfand3 ZDB-PUB-160311-1; (decreased distribution) jh1Tg; jh2Tg + MO1-zfand3 ZDB-PUB-160311-1; (decreased area) jh1Tg; jh2Tg + MO1-zfand3 ZDB-PUB-160311-1
- mnx1 (motor neuron and pancreas homeobox 1): (decreased amount) WT + MO2-mnx1 ZDB-PUB-111114-14; (decreased amount) m1018Tg; nl1Tg + MO2-mnx1 ZDB-PUB-111114-14
- zgc:153115 (zgc:153115): (decreased area) jh1Tg; jh2Tg + MO1-zgc:153115 ZDB-PUB-160311-1; (decreased amount) jh1Tg; jh2Tg + MO1-zgc:153115 ZDB-PUB-160311-1
- alms1 (ALMS1 centrosome and basal body associated protein): (decreased mass) jh2Tg + MO1-alms1 ZDB-PUB-151024-3; (decreased amount) jh2Tg + MO1-alms1 ZDB-PUB-151024-3; (decreased amount) alms1<umd2/umd2>; jh2Tg ZDB-PUB-190621-9; 2 more
- klhl42 (kelch like family member 42): (decreased amount) jh1Tg; jh2Tg + MO1-klhl42 ZDB-PUB-160311-1; (decreased area) jh1Tg; jh2Tg + MO1-klhl42 ZDB-PUB-160311-1
- srebf1 (sterol regulatory element binding transcription factor 1): (decreased area) jh1Tg; jh2Tg + MO3-srebf1 ZDB-PUB-160311-1; (decreased amount) jh1Tg; jh2Tg + MO3-srebf1 ZDB-PUB-160311-1; (decreased distribution) jh1Tg; jh2Tg + MO3-srebf1 ZDB-PUB-160311-1
- bbs4 (Bardet-Biedl syndrome 4): (decreased amount) jh2Tg + MO1-bbs4 ZDB-PUB-151024-3; (increased amount) jh2Tg + MO1-bbs4 ZDB-PUB-151024-3; (increased amount) jh2Tg + CRISPR1-bbs4 ZDB-PUB-151024-3; 2 more
- adamts9 (ADAM metallopeptidase with thrombospondin type 1 motif, 9): (decreased amount) jh1Tg; jh2Tg + MO1-adamts9 ZDB-PUB-160311-1; (decreased area) jh1Tg; jh2Tg + MO1-adamts9 ZDB-PUB-160311-1
- gck (glucokinase (hexokinase 4)): (decreased amount) jh1Tg; jh2Tg + MO1-gck ZDB-PUB-160311-1; (decreased area) jh1Tg; jh2Tg + MO1-gck ZDB-PUB-160311-1
- cdx4 (caudal type homeobox 4): (increased amount) cdx4<tv205c/tv205c> ZDB-PUB-170323-8; (increased amount) cdx4<hi2188aTg/hi2188aTg> ZDB-PUB-080226-20
- chrd (chordin): (increased amount) AB + MO1-chrd ZDB-PUB-070122-35

Phenotype: pancreatic B cell
Identifier: ZFA:0009102
Synonyms: beta cell
Parent terms: is a insulin secreting cell; part of pancreatic system
